Organism: Rattus norvegicus
Source: Alliance of Genome Resources disease annotations
Evidence codes: IEA electronic annotation

Associated genes (1):
- Nphp3 (nephrocystin 3): implicated via orthology, IEA based on NPHP3 (Hsa)

Disease: Meckel syndrome 7
A Meckel syndrome that has material basis in an autosomal recessive mutation of the NPHP3 gene on chromosome 3q22.1.
Identifier: DOID:0070121
Synonyms: Goldston syndrome; Meckel-Gruber syndrome, type 7; Meckel like syndrome; Meckel syndrome, type 7; MKS7; NPHP3-related Meckel-like syndrome
Parent terms: is a Meckel syndrome; is a renal-hepatic-pancreatic dysplasia; is a Dandy Walker Cyst; is a Pancreatic Cyst
